Organism: Homo sapiens
Source: Orphanet rare diseases and associated genes

Associated genes (1):
- CACNA1C (calcium voltage-gated channel subunit alpha1 C): disease-causing germline mutation(s), PMID:34079780

Disease: Timothy syndrome type 2
Identifier: ORPHA:595105
Parent terms: is a Timothy syndrome
